CSNK1A1 (casein kinase 1 alpha 1)
Homo sapiens, KEA3, STRING library

Content: functional partners from STRING

Associated proteins (1031):
A1BG-AS1, AANAT, AARSD1, ABCC1, ABHD11, ABHD8, ABL1, ACO2, ACTA1, ACTB, ACTR2, ACVR1, ACVR2A, ACVRL1, ADAP1, ADCYAP1, ADRA1D, AFP, AGO2, AIMP2, AKT1, AKT2, AKT3, ALDH16A1, ALDH1A1,
ALDH1A2, ALDH1A3, ALDH1B1, ALDH2, ALDH8A1, ALDH9A1, ALYREF, AMER1, ANKHD1, ANKLE2, ANKRD40, ANKRD52, ANKRD6, AP1B1, AP2B1, AP3B1, AP3B2, AP4B1, APC, APC2, APCDD1L, APH1A, APH1B, APOE, APP,
ARF4, ARHGEF37, ARHGEF4, ARIH2, ARL5B, ARNT, ARNT2, ARRB1, ARRB2, ASAP3, ASPM, ASXL1, ATAD1, ATF6, ATP6V0C, ATR, AXIN1, AXIN2, AZIN1, BACH1, BAG1, BAG5, BANF1, BANF2, BCL10,
BCL11A, BCL2L13, BCL9, BCL9L, BCR, BHLHE41, BID, BMAL1, BMAL2, BMP2, BMP2K, BMP7, BMPR1A, BRD4, BTBD1, BTRC, BYSL, BZW1, C1QBP, CACUL1, CACYBP, CALM1, CALM3, CALU, CAMK1,
CAMK1D, CAMK2A, CAPZA1, CARD10, CARD11, CARD14, CARD9, CASP3, CC2D1A, CCDC25, CCND1, CCND2, CCND3, CCNH, CD28, CD34, CD82, CD8A, CDC25A, CDC37L1, CDC42, CDC7, CDH1, CDH17, CDH2,
CDH3, CDIN1, CDK1, CDK14, CDK15, CDK16, CDK17, CDK18, CDK2, CDK3, CDK4, CDK5, CDK5R1, CDK6, CDK7, CDK8, CDKN1A, CDKN2AIP, CEBPZ, CENPA, CEP250, CFAP47, CHEK2, CHKA, CHRM3,
CHRNA9, CIT, CKAP5, CLIP2, CLK1, CLK4, CLOCK, CLTC, COPB1, COPS2, COPS5, CPSF6, CRBN, CREB1, CREBBP, CREBZF, CREM, CROCC, CRY1, CRY2, CRYL1, CSNK1A1L, CSNK1D, CSNK1E, CSNK2A1,
CSNK2A2, CSNK2B, CTBP1, CTLA4, CTNNA1, CTNNA2, CTNNA3, CTNNB1, CTNNBIP1, CUL1, CUL3, CYCS, CYP11A1, CYP19A1, CYSTM1, DAAM1, DAAM2, DBNDD2, DBR1, DCLRE1A, DCLRE1B, DCLRE1C, DCTN3, DCTN4, DDB1,
DDR1, DDX3X, DDX4, DDX42, DDX47, DDX6, DEDD2, DELE1, DHDDS, DHH, DIAPH1, DICER1, DISP3, DKK1, DKK2, DKK3, DLG4, DLL1, DNAL1, DNM1L, DPH6, DPYD, DTD1, DUSP12, DVL1,
DVL2, DVL3, DYNLL2, DYRK1A, DYRK1B, DYRK2, E2F1, ECH1, ECT2, EDAR, EFNB1, EGF, EGFR, EGR1, EIF2B2, EIF2B5, EIF2S1, EIF4A1, EIF4E, EIF4E1B, EIF5, ELMO1, ELP1, ELP2, ELP3,
EP300, EPHB2, EPHB3, EPHX2, EPM2AIP1, EPS15, ERBB4, ERF, ERGIC1, ERN1, ETF1, ETS2, ETV6, EVC, EVC2, EXOC5, EXOSC7, FADD, FAM170A, FBXO21, FBXO40, FBXO42, FBXW11, FBXW7, FCHSD1,
FCHSD2, FHIT, FMNL1, FOS, FOXA1, FOXO1, FRAT1, FRAT2, FRK, FRS3, FRZB, FSD1, FST, FYB1, FZD1, FZD10, FZD2, FZD3, FZD4, FZD5, FZD6, FZD7, FZD8, FZD9, G3BP1,
G3BP2, GAK, GAPDH, GAPVD1, GAST, GBA1, GFAP, GFI1, GFRAL, GLCE, GLI1, GLI2, GLI3, GNAL, GNB1, GNB2, GNB3, GNB4, GNB5, GNL3, GPM6B, GPR37, GPRIN1, GPS1, GRID2IP,
GRK2, GRK3, GRK6, GSK3A, GSK3B, GSPT1, GTF2H3, GTF2H5, GUK1, GYS1, GYS2, H3-3A, H3-3B, H3-4, H3-5, H3-7, H3C1, H3C10, H3C11, H3C12, H3C13, H3C14, H3C15, H3C2, H3C3,
H3C4, H3C6, H3C7, H3C8, H4C1, H4C11, H4C12, H4C13, H4C14, H4C15, H4C16, H4C2, H4C3, H4C4, H4C5, H4C6, H4C7, H4C8, H4C9, HDAC4, HDAC7, HDAC9, HES5, HES6, HEY1,
HFE, HIGD2A, HIPK3, HIVEP1, HIVEP2, HLA-DQA1, HMGB1, HMGB2, HMMR, HNF4A, HNRNPC, HOXB4, HRAS, HSF5, HSP90AA1, HSPA4, HSPA5, HSPA9, HTT, HYOU1, ICAM5, ID1, ID3, IFNG, IGF2BP1,
IHH, IKBKB, IKBKG, IKZF1, IKZF3, IL10, IL2, IMMP2L, INS, INSR, ITCH, ITPKA, JADE1, JADE2, JAG2, JUN, JUP, KAT5, KCTD11, KEAP1, KIF11, KIF13B, KIF3A, KIF5B, KLHDC1,
KLHDC10, KLHDC2, KLHDC9, KLK11, KMT5A, KPNA1, KPNA2, KPNB1, KRAS, KRT10, KSR1, KTI12, LAMP1, LATS1, LATS2, LEF1, LEKR1, LGALS3, LGR5, LMOD2, LRIF1, LRP12, LRP5, LRP5L, LRP6,
LRRK2, LTK, LTV1, LYPLA1, MAK, MAK16, MALT1, MAP2K1, MAP3K1, MAP3K14, MAP3K3, MAP3K7, MAPK1, MAPK14, MAPK3, MAPK6, MAPK8, MAPT, MAST1, MATR3, MDM2, MDM4, MEIS1, MEIS2, MESP2,
MFN2, MGAM, MITF, MME, MMP2, MON1A, MON1B, MTNR1A, MTNR1B, MTREX, MYC, MYCBP2, MYO3B, MZT2A, MZT2B, NAMPT, NCCRP1, NCOA1, NCOA2, NCOA3, NCSTN, NEK2, NEK4, NFAT5, NFATC1,
NFATC2, NFATC3, NFKBIA, NFYA, NFYB, NGF, NIFK, NKD1, NKD2, NLK, NMNAT2, NOG, NOP16, NOTCH1, NOXRED1, NPAS2, NR1D1, NR1D2, NR5A1, NUAK2, NUDT4, NUMB, NUP62, OCLN, PACRG,
PAFAH1B1, PAK4, PARK7, PASK, PATL1, PATL2, PCYOX1L, PCYT1A, PCYT1B, PCYT2, PDCD6, PDE4B, PDE4D, PELI3, PER1, PER2, PER3, PFDN1, PHLDA1, PHLPP1, PI4KA, PI4KB, PIK3C2A, PIK3CA, PIKFYVE,
PINK1, PIP4K2A, PIP4K2B, PIP4K2C, PIP5K1A, PIP5K1B, PIP5K1C, PIP5KL1, PKD1L3, PKD2, PKN1, PKN2, PKN3, PLAGL2, PLCE1, PLD1, PLEKHF2, PLEKHM2, POLDIP3, POLR1A, POLR1F, POLR2A, POLR3A, PORCN, POTEC,
POU2F1, PPEF1, PPEF2, PPIA, PPIAL4A, PPIAL4D, PPIAL4F, PPIAL4G, PPIF, PPIL1, PPM1A, PPM1B, PPP1CA, PPP1CB, PPP1CC, PPP1R12A, PPP1R14A, PPP1R16A, PPP1R16B, PPP2CA, PPP2CB, PPP2R1A, PPP2R1B, PPP2R2A, PPP2R5A,
PPP2R5B, PPP2R5C, PPP2R5D, PPP2R5E, PPP3CA, PPP3CB, PPP3CC, PPP3R1, PPP3R2, PPP4C, PPP4R1, PPP4R2, PPP5C, PPP5D1P, PPP6C, PPP6R1, PPP6R2, PPP6R3, PRDX3, PREB, PREP, PRKACA, PRKACB, PRKACG, PRKAR1A,
PRKAR2A, PRKAR2B, PRKCB, PRKCQ, PRKD2, PRKG1, PRKG2, PRKN, PRKX, PRPF38B, PRSS1, PRSS58, PSEN1, PSEN2, PSENEN, PSMA1, PSMA2, PSMA3, PSMA4, PSMA5, PSMA6, PSMA7, PSMA8, PSMB1, PSMB10,
PSMB11, PSMB2, PSMB3, PSMB4, PSMB5, PSMB6, PSMB7, PSMB8, PSMB9, PSMC1, PSMC2, PSMC3, PSMC4, PSMC5, PSMC6, PSMD1, PSMD10, PSMD11, PSMD12, PSMD13, PSMD14, PSMD2, PSMD3, PSMD4, PSMD5,
PSMD6, PSMD7, PSMD8, PSMD9, PSME1, PSME2, PSME3, PSME4, PSMF1, PSMG2, PSTK, PTCH1, PTCH2, PTCHD1, PTCHD4, PTEN, PTPA, PYGO1, RAB12, RAB1A, RAB9A, RABEPK, RAD21, RAF1, RANBP2,
RAP2A, RAP2B, RAP2C, RARS1, RASA1, RASAL2, RBBP4, RBM22, RBM27, RBX1, RCAN1, RCC1, RCC2, RELCH, REV3L, RFXAP, RGCC, RGP1, RGS1, RGS10, RGS11, RGS12, RGS13, RGS14, RGS16,
RGS17, RGS18, RGS19, RGS2, RGS20, RGS21, RGS3, RGS4, RGS5, RGS6, RGS7, RGS8, RGS9, RHO, RHOA, RHOBTB3, RHOU, RING1, RIOK2, RIOK3, RIPK1, RIPK4, RMC1, RMND5B, RNASEL,
RNF145, RNF216, RNF31, RNF38, ROCK1, ROR2, RORA, RPL10A, RPL12, RPS14, RPS27A, RPS3, RPS6KB1, RREB1, RSPO1, RTN3, RUVBL2, RXRA, RXRB, RYK, RYR3, S100A8, SACK1B, SACK1D, SACK1G,
SACK1H, SAR1A, SAV1, SCFD1, SEC11C, SEC13, SEC16A, SEC23A, SEC23B, SEC24A, SEC24B, SEC24C, SEC24D, SEC31A, SEC31B, SEM1, SERBP1, SET, SETBP1, SETSIP, SF3B1, SFN, SFPQ, SFRP1, SFRP2,
SFRP4, SFRP5, SGK2, SH3BP5L, SH3GL1, SH3GL2, SH3GL3, SHH, SIAH1, SIK2, SIMC1, SKP1, SKP2, SLC18A2, SLC25A10, SLC25A11, SLC25A21, SLC2A10, SLC2A12, SLC2A13, SLC2A6, SLC2A8, SLC35A4, SLC4A1, SLC6A3,
SLIRP, SMAD2, SMAD4, SMAP1, SMO, SNAPIN, SNCA, SNCAIP, SNX22, SNX24, SOD1, SOD3, SOS1, SOX4, SPATA46, SPDEF, SPTLC1, SQSTM1, SRC, SRD5A3, SRPK1, SRPK2, STAG2, STK35, STK36,
STRA6, STRN, STUB1, STX12, STX16, STX17, STX7, STXBP1, SUFU, SYN1, SYT11, SYT9, TCF4, TCF7, TCF7L1, TCF7L2, TEN1-CDK3, TET2, TGFBR1, TGFBRAP1, THG1L, TIA1, TIAM1, TIFA, TIFAB,
TIMELESS, TIPIN, TLE1, TLE3, TLK1, TLR4, TM4SF20, TM9SF4, TMED10, TMEM165, TNF, TNFAIP3, TNFRSF11B, TNFRSF17, TNFRSF1A, TNFRSF1B, TNKS, TNKS2, TOP2A, TP53, TPR, TRIM2, TRIM3, TRPM7, TRPV6,
TSC2, TSNARE1, TSPYL1, TSPYL2, TSPYL4, TSPYL5, TSPYL6, TSR1, TTC12, TTC9C, TUBA1A, TUBA1B, TUBA1C, TUBA3C, TUBA3D, TUBA3E, TUBA4A, TUBA8, TUBAL3, TUBB, TUBB1, TUBB2A, TUBB2B, TUBB4A, TUBB4B,
TUBB6, TUBB8, TUBB8B, TUBD1, TUBE1, TUBG1, TUBG2, TUBGCP3, TUT1, U2AF1, U2AF1L4, UBA1, UBA3, UBA52, UBA6, UBB, UBC, UBE2D2, UBE2D3, UBE2E2, UBE2H, UBE2I, UBE2J1, UBE2L3, UBE2L6,
UBE2S, UBLCP1, UBQLN1, UBR1, UBR2, UBXN7, UCK1, UCK2, UCKL1, UNC45A, USP34, USP48, USP5, UTP11, VANGL1, VANGL2, VDAC1, VDR, VIM, VPS11, VPS16, VPS18, VPS33A, VPS39, VPS41,
VRK1, VRK2, VWA3B, WBP11, WDR55, WDR64, WDTC1, WEE1, WIF1, WNT1, WNT10A, WNT10B, WNT11, WNT16, WNT2, WNT2B, WNT3, WNT3A, WNT4, WNT5A, WNT5B, WNT6, WNT7A, WNT7B, WNT8A,
WNT8B, WNT9A, WNT9B, WWOX, XPO1, YES1, YME1L1, YWHAB, YWHAE, YWHAG, YWHAH, YWHAQ, YWHAZ, ZBTB21, ZFP91, ZFYVE16, ZFYVE9, ZNF2, ZNF277, ZNF354A, ZNF354B, ZNF483, ZNF618, ZNF680, ZNF711,
ZNF737, ZNF772, ZRSR2, ZXDA, ZYG11A, ZYG11B
